Organism: Homo sapiens
Source: Harmonizome dataset NURSA Protein Complexes
Set type: protein complex
Association: protein-protein complex associations by identification of protein in complex recovered using IP-MS
Measurement: protein complex by immuno-precipitation followed by mass spectrometry

Genes (233):
ACTA1, ACTB, ACTC1, AHNAK, AKAP13, ANKHD1-EIF4EBP3, ANXA2, AP3S1, ARAP2, ARFGAP2, ARFGEF2, ARHGEF2, ARL1, ATG3, ATXN2L, B3GLCT, BRD4, CAMSAP2, CAPRIN1, CAPZB, CCT2, CCT3, CCT4, CCT6A, CCT7,
CEP170, CKAP5, CLASP1, CLASP2, CLINT1, CNN2, CNOT1, CNOT10, CNOT11, CNOT12, CNOT2, CNOT3, CNOT7, CNOT9, COPA, COPZ1, CTNNA1, CTNND1, DCD, DDIT4, DDX17, DDX19A, DDX39A, DDX3X, DDX3Y,
DDX5, DDX6, DGCR8, DIAPH1, DIAPH3, DLAT, DNM1L, DNM2, DRG1, DROSHA, DSP, DUSP9, EEF1A1, EEF1A2, EEF1G, EIF2S1, EIF2S2, EIF2S3, EIF4A1, EIF4A2, EIF4A3, EIF4B, EIF4E2, EIF4G1, EIF4G3,
EPRS1, FASN, FHL3, FILIP1L, FKBP15, FUBP3, G3BP1, G3BP2, GAK, GAPDH, GAPVD1, GCN1, GIGYF2, GPHN, GTF2I, GTF2IRD2B, GTPBP1, HAUS6, HDLBP, HNRNPK, HNRNPM, HNRNPR, HNRNPU, HSP90AA1, HSP90AB1,
HSP90B1, HSPA1A, HSPA1B, HSPA1L, HSPA2, HSPA5, HSPA6, HSPA8, HSPB1, HSPD1, INF2, IPO5, IQGAP1, KANK2, KARS1, KIF11, KIF14, LGALS7, LMNA, LRRC40, MAGED2, MAP2K2, MAP2K7, MAP4, MAP7,
MARS1, MPRIP, MTCL1, NDEL1, NDRG1, NEFM, NFATC2IP, NPM1, NUBP2, NUCLEOLIN, NUMA1, NUP214, NUP58, NUP62, NUP88, NUP93, OXSR1, PABPC1, PATL1, PCBP1, PCBP2, PCMT1, PDXDC1, PFKP, PHGDH,
PICALM, PKP3, PLIN3, PLOD1, PLOD2, PLOD3, PPFIA1, PPFIBP1, PPP1R12A, PPP1R13L, PSMA5, PSMC6, PSME3, PTBP1, PUM1, RAB15, RAB1B, RAB33B, RARS1, RFC4, RIN1, RPA1, RPL10A, RPL11, RPL7,
RPLP0, RPS3, RPS4Y1, RRM2, RRN3, RUVBL1, RUVBL2, SACK1D, SCRIB, SCYL2, SEC16A, SEPTIN2, SEPTIN7, SEPTIN9, SERBP1, SHC1, SHROOM3, SPAG5, SPART, STAT5A, STIP1, SYDE1, SYNCRIP, TANC1, TARDBP,
TBC1D15, TBC1D9B, TCP1, TJP1, TNKS, TOP2A, TRIP11, TRIP13, TTK, TUBA1B, TUBA1C, TUBA3E, TUBA4A, TUBB, TUBB2A, TUBB3, TUBB4B, TUBB6, TUBGCP2, UBA5, UBAP2L, UPF2, USO1, VIM, WAC,
WDR91, XPO1, YBX1, YWHAB, YWHAE, YWHAG, ZNF598, ZNRD2

Set: BL7683 (RNASEN)
